# HYDROXYUREA

Organism: Homo sapiens
Source: DGIdb

Targets (19):
- ABL1 (ABL proto-oncogene 1, non-receptor tyrosine kinase): NCI
- ASS1 (argininosuccinate synthase 1): PharmGKB
- BLM (BLM RecQ like helicase): NCI
- CP (ceruloplasmin): NCI
- CYP3A4 (cytochrome P450 family 3 subfamily A member 4): NCI
- DNMT1 (DNA methyltransferase 1): NCI
- DNTT (DNA nucleotidylexotransferase): NCI
- DUSP1 (dual specificity phosphatase 1): NCI
- EIF4E (eukaryotic translation initiation factor 4E): NCI
- HRAS (HRas proto-oncogene, GTPase): NCI
- JAK2 (Janus kinase 2): JAX-CKB
- KLF4 (KLF transcription factor 4): PharmGKB
- MAP3K5 (mitogen-activated protein kinase kinase kinase 5): PharmGKB
- PTH (parathyroid hormone): NCI
- RRM1 (ribonucleotide reductase catalytic subunit M1): inhibitor; ChEMBL, GuideToPharmacology, TEND, TdgClinicalTrial
- RRM2 (ribonucleotide reductase regulatory subunit M2): inhibitor; ChEMBL, GuideToPharmacology, TTD
- RRM2B (ribonucleotide reductase regulatory TP53 inducible subunit M2B): inhibitor; ChEMBL
- SIN3A (SIN3 transcription regulator family member A): PharmGKB
- TET2 (tet methylcytosine dioxygenase 2): JAX-CKB
